Organism: Homo sapiens
Source: miEAA, miRTarBase mature

microRNAs (1):
hsa-miR-335-5p

microRNA set: GRIP2
